Organism: Homo sapiens
Source: Gene Ontology annotations
Aspect: biological process
Evidence codes: TAS traceable author statement

Genes annotated directly (2):
- AANAT (aralkylamine N-acetyltransferase): involved in, TAS
- ASMT (acetylserotonin O-methyltransferase): involved in, TAS

GO term: indolalkylamine biosynthetic process
The chemical reactions and pathways resulting in the formation of indolalkylamines, indole or indole derivatives containing a primary, secondary, or tertiary amine group.
Identifier: GO:0046219
Synonyms: indolalkylamine anabolism; indolalkylamine biosynthesis; indolalkylamine formation; indolalkylamine synthesis
Parent terms: is a biogenic amine biosynthetic process; is a indole-containing compound biosynthetic process
